Pathway: congenital bile acid synthesis defect pathway
Species: Rattus norvegicus
Database: Rat Genome Database Pathway Ontology annotations
Description: Autosomal recessive disorders resulting from alterations in bile acid synthesis due to defects in one or several enzymes. Type 1 is due to mutations in the HSD3B7 gene, type 2 is due to mutations in the AKR1D1 gene, type 3 is due to mutations in the CYP7B1 gene.
Identifier: PW:0002481
Parent terms: is a inborn error of steroid metabolism pathway; is a cholestasis pathway
Evidence codes: ISO sequence orthology

Genes annotated directly: ISO from SMPDB (17):
- Acox2 (acyl-CoA oxidase 2)
- Akr1c1 (aldo-keto reductase family 1, member C1)
- Akr1d1 (aldo-keto reductase family 1, member D1)
- Amacr (alpha-methylacyl-CoA racemase)
- Baat (bile acid CoA:amino acid N-acyltransferase)
- Ch25h (cholesterol 25-hydroxylase)
- Cyp27a1 (cytochrome P450, family 27, subfamily a, polypeptide 1)
- Cyp39a1 (cytochrome P450, family 39, subfamily a, polypeptide 1)
- Cyp46a1 (cytochrome P450, family 46, subfamily a, polypeptide 1)
- Cyp7a1 (cytochrome P450 family 7 subfamily A member 1)
- Cyp7b1 (cytochrome P450 family 7 subfamily B member 1)
- Cyp8b1 (cytochrome P450 family 8 subfamily B member 1)
- Hsd17b4 (hydroxysteroid (17-beta) dehydrogenase 4)
- Hsd3b7 (hydroxy-delta-5-steroid dehydrogenase, 3 beta- and steroid delta-isomerase 7)
- Lipa (lipase A, lysosomal acid type)
- Scp2 (sterol carrier protein 2)
- Slc27a5 (solute carrier family 27 member 5)
